anterior visceral endoderm cell migration
Macaca mulatta, Gene Ontology annotations

The orderly movement of an anterior visceral endoderm cell from one site to another.

Identifier: GO:1905070
Parent terms: is a cell migration
Aspect: biological process
Evidence codes: IEA electronic annotation

Genes annotated directly (1):
- PRICKLE1 (prickle planar cell polarity protein 1): involved in, IEA
